VPS37B
Homo sapiens, Harmonizome dataset Pathway Commons Protein-Protein Interactions

vacuolar protein sorting 37 homolog B (S. cerevisiae).  (NCBI Entrez Gene Database, 79720)

Link: http://www.ncbi.nlm.nih.gov/gene/79720
Set type: interacting protein
Association: protein-protein associations from low-throughput or high-throughput protein-protein interaction data
Measurement: association by data aggregation

Genes (705):
ABI1, ABR, ACAP2, ACOT11, ACSF2, ACTN4, ADAM10, ADRM1, AGK, AHNAK, AIDA, AKT1S1, ANAPC7, ANKFY1, ANKRD11, ANXA1, ANXA11, ANXA2, ANXA3, ANXA4, ANXA5, ANXA6, ANXA7, ANXA9, AP1G1,
AP1M2, AP1S1, AP2A1, AP2A2, AP2B1, AP2M1, AP3B1, AP3D1, AP3M1, AP3S1, APPL2, ARAF, ARAP1, ARAP3, ARCN1, ARF1, ARF4, ARF6, ARFGEF1, ARFGEF2, ARFRP1, ARHGAP1, ARHGAP17, ARHGAP18, ARHGAP35,
ARHGAP8, ARHGEF1, ARHGEF10L, ARHGEF2, ARHGEF26, ARL1, ARL15, ARL2, ARL5A, ARL6IP1, ARL8A, ARL8B, ASAH1, ASPSCR1, ATG3, ATG5, ATG7, ATM, ATP6V0C, ATP6V0D1, ATP6V1A, ATP6V1B2, ATP6V1C1, ATP6V1C2, ATP6V1D,
ATP6V1E1, ATP6V1G1, ATP6V1H, ATR, BAIAP2, BAZ1A, BAZ1B, BCAP29, BCAP31, BCCIP, BET1, BIN1, BLOC1S1, BLOC1S2, BLOC1S4, BLOC1S5, BLOC1S6, BNIP1, CAB39, CACYBP, CADPS2, CALM1, CALR, CANX, CASK,
CCDC50, CCND1, CD2AP, CDC23, CDC42, CDC42BPB, CDC42BPG, CDC42SE2, CDC5L, CDIPT, CDK1, CDK11A, CDK4, CDK5, CENPV, CEP55, CFL1, CHD3, CHD4, CHEK1, CHMP1A, CHMP1B, CHMP2A, CHMP5, CHMP6,
CHP1, CIB1, CISD2, CKAP5, CLASP2, CLCN7, CLN5, CLPB, CLTA, CLTC, CNN2, CNPY3, COG3, COG4, COG5, COMMD3, COPB1, COPB2, COPE, COPG1, COPZ1, CPLX1, CPNE1, CPNE3, CSNK1A1,
CSNK1D, CSNK2A2, CTNNB1, CTNND1, CTSA, CUX1, DCTN2, DCTN3, DGKK, DGKQ, DIAPH1, DIDO1, DNM1L, DNM2, DNMBP, DOCK1, DOCK5, DOCK6, DOP1B, DST, DTNBP1, DUSP3, DYNC1H1, DYNC1I2, DYNC1LI1,
DYNC1LI2, DYNLL1, DYNLRB1, ECSIT, EGFR, EHD1, EHD4, EIF2B1, EIF2B2, EIF2B3, EIF2B4, EIF2B5, EIF2D, ELMO3, EPB41L2, EPB41L5, EPHA2, EPHB2, EPS8, EPS8L2, EPS8L3, ERBB3, ERBIN, ERGIC1, ERGIC2,
ERGIC3, ERLIN1, ERLIN2, EXOC1, EXOC2, EXOC3, EXOC4, EXOC5, EXOC6, EXOC7, EXOC8, EXPH5, FERMT1, FGD3, FGD4, FIG4, FLII, FLNB, FLOT1, FNBP1L, FRMPD3, GAA, GADD45GIP1, GALC, GAPVD1,
GBA1, GBF1, GDI2, GIGYF2, GLYR1, GM2A, GNA11, GNAI1, GNAI2, GNAI3, GNAQ, GNAS, GNB1, GOLGA7, GOLIM4, GOLPH3, GOLPH3L, GOLT1B, GOPC, GOSR1, GOSR2, GPRC5A, GRB2, GRIPAP1, GRTP1,
GSK3B, GTPBP1, HAUS1, HAUS3, HAX1, HCFC1, HGS, HIP1, HIP1R, HLA-B, HLA-C, HOOK1, HOOK2, HSPA1B, HTT, ILK, ILKAP, IPCEF1, IQGAP1, IQGAP2, IQGAP3, IRF9, IST1, ITPK1, JAK1,
KHDRBS1, KIF11, KIF1A, KIF20B, KIF2A, KIF4A, KIF5B, KIFC1, KLC1, KLC2, KLC4, KNTC1, LAMP1, LAMP2, LAMTOR3, LANCL1, LEMD3, LGMN, LGR5, LIN7C, LMO7, LRBA, LRCH4, LRP10, LSG1,
LYN, MAD2L1, MAP1S, MAP2K2, MAP2K3, MAP2K4, MAP4K4, MAPK1, MAPK13, MAPK14, MAPK3, MAPK7, MAPK8, MAPK8IP3, MAPKAPK2, MAPKAPK3, MAPRE1, MARK2, MCM2, MOB1B, MON2, MOSPD2, MTOR, MVB12A, MVB12B,
MVP, MYH9, MYO6, MYO7B, MYOF, NAAA, NAGLU, NAPA, NAPG, NCAPG, NCSTN, NEDD1, NEK6, NEK9, NEU1, NF1, NF2, NIBAN2, NKIRAS2, NRAS, NRBP1, NSF, NSMCE3, NUDC, NUP50,
OSBP, OSBPL10, OSBPL11, OSBPL3, OSBPL8, OXSR1, PACSIN2, PCTP, PCYOX1, PDCD4, PDCD6, PDCD6IP, PDS5A, PDS5B, PDZD8, PGAM5, PHB1, PHB2, PHLDA2, PHLDA3, PICK1, PIK3C2B, PIK3R1, PIK3R4, PIN1,
PITPNA, PITPNB, PITPNM1, PKN2, PLA2G4A, PLA2G4B, PLEC, PLEK2, PLEKHA1, PLEKHA2, PLEKHA5, PLEKHA7, PLEKHF2, PLEKHG3, PLEKHH1, PLIN3, PLS1, PMF1, PPIA, PPM1A, PPM1B, PPP1CA, PPP1CB, PPP1R7, PPP1R9B,
PPP2CA, PPP2R1B, PPP2R2A, PPP4R3A, PPP5C, PPT1, PRAF2, PRKAA1, PRKAB1, PRKAG1, PRKAR2A, PRKCD, PRKDC, PSAP, PSEN1, PTK2, PTK2B, PTP4A1, PTPN1, PTPN6, PTPN9, RAB10, RAB11B, RAB13, RAB14,
RAB17, RAB18, RAB19, RAB1A, RAB1B, RAB20, RAB21, RAB23, RAB25, RAB2A, RAB33B, RAB35, RAB3GAP1, RAB3GAP2, RAB43, RAB5A, RAB5B, RAB5C, RAB6A, RAB7A, RAB8A, RAB9A, RABAC1, RABEP1, RABL2A,
RABL3, RABL6, RAC1, RACGAP1, RACK1, RALA, RALB, RAN, RANBP1, RANBP17, RANGAP1, RAP1A, RAP1GDS1, RAP2B, RAPGEF4, RASL11A, RB1, RBX1, REPS1, RHEB, RHOA, RHOF, RHOG, RHOT1, RHOT2,
RIC8A, RIF1, RIMS1, RIN1, RINT1, RMND1, ROCK1, RPS18, RPS27A, RPS6KA1, RPS6KA3, RPS6KA4, RPS6KA5, RRAS, RRAS2, RSF1, RSU1, RTN3, RUFY1, SACM1L, SAR1A, SCAMP1, SCAMP2, SCAMP3, SCAMP4,
SCARB2, SCFD1, SCFD2, SCP2, SCYL1, SDF4, SEC22B, SEC23A, SEC31A, SEC61A1, SEC61B, SEC61G, SEL1L, SELENBP1, SEPTIN10, SEPTIN11, SEPTIN14, SEPTIN2, SEPTIN7, SEPTIN8, SEPTIN9, SFT2D2, SFT2D3, SGK3, SH2D3A,
SH3BP1, SH3GL2, SH3GLB1, SH3GLB2, SH3KBP1, SH3YL1, SHB, SHD, SIGMAR1, SKP1, SLC25A33, SLC30A9, SMAD2, SMAD4, SMARCD1, SMC1A, SMC2, SMC3, SMC4, SNAP23, SNAP29, SNAPIN, SNF8, SNPH, SNTB2,
SNX1, SNX12, SNX13, SNX14, SNX15, SNX17, SNX2, SNX27, SNX3, SNX4, SNX5, SNX6, SNX7, SNX8, SNX9, SPC25, SPECC1L, SPTBN1, STAG1, STAM, STAMBPL1, STARD10, STARD5, STARD7, STAT1,
STAT3, STAT5A, STAT5B, STAT6, STEAP3, STK38, STK39, STOML2, STX12, STX16, STX17, STX18, STX3, STX4, STX5, STX7, STXBP2, STXBP3, SWAP70, SYK, SYNE2, SYNJ2BP, TAGLN2, TAOK1, TAOK3,
TAP1, TAP2, TBC1D1, TBC1D10B, TBC1D15, TBC1D17, TBC1D4, TBC1D9B, TEC, TELO2, TFRC, TGFBRAP1, TJP1, TJP2, TLN1, TLN2, TM9SF1, TMED1, TMED10, TNFAIP8, TNK1, TOM1, TP53BP2, TPX2, TRAPPC3,
TRAPPC4, TRAPPC5, TRIM24, TRIM28, TRRAP, TSC1, TSG101, TTC19, TTI1, TUBA1A, TUBA1C, TUBGCP2, TXLNA, TXLNG, UBA52, UBB, UBC, UCHL3, UHRF1, ULK3, UNC13D, UNC93B1, URGCP, USE1, USH1C,
USO1, USP14, USP8, USP9X, VAC14, VAMP3, VAMP7, VAMP8, VAPA, VAPB, VASP, VAV2, VIPAS39, VPS11, VPS16, VPS18, VPS25, VPS26A, VPS28, VPS29, VPS33A, VPS33B, VPS35, VPS36, VPS37C,
VPS39, VPS45, VPS4A, VPS4B, VPS51, VPS52, VRK1, VTA1, VTI1A, WASF2, WASH2P, WASHC2A, WASHC4, WASHC5, WASL, WDFY1, WDFY3, WDR12, WLS, XPO1, XPO4, XPO7, XPOT, YIF1A, YKT6,
ZFPL1, ZFYVE1, ZW10, ZWILCH, ZWINT
